Organism: Homo sapiens
Source: MSigDB 2026.2.Hs, GO biological process

Members (327):
CDC42EP4, PTPRD, SHTN1, CCL19, ARAP1, HTT, CCDC88A, RAC1, NDNF, EPS8L2, ADNP, JUP, POU4F2, STMN2, BMP5, EPS8L1, CDC42EP5, HAP1, PLA2G3, SEMA4D, ROBO1, ADCY10, EFNA5, CLRN1, ENPP2,
BRK1, PPP1R35, GRN, COBL, ZNF804A, IFT88, PAFAH1B1, ATP8A2, RELN, CAPRIN2, P3H1, CROCC, P2RY12, WASHC1, ALKAL2, CDKL3, OBSL1, ARPC2, ISLR2, MIR431, TENM1, RGS2, PUM2, PARP6, TNN,
SHOC2, MARK2, CUX1, PTK2B, NTRK1, TNIK, SERPINI1, GRIP1, GPM6A, AKIRIN1, DISC1, FIG4, CARMIL2, ITGA2, EPS8L3, CDC50A, PACSIN1, EEF2K, FNBP1L, PLXND1, TAPT1, ACTR2, GSK3B, MIEN1, SEMA7A,
ATP1B2, PTK6, RAPGEF2, ABI2, DPYSL3, EPO, SLITRK1, SCARB2, KIT, GPC2, DOCK11, PLCE1, FEZ1, EPS8, MACF1, CDC42EP2, ISLR, CUL3, MDK, NFE2L2, KHDC3L, SCARF1, PROM2, CORO1B, TRAK1,
DVL1, MIR200C, ALK, ABL1, RIPOR2, IL5, GOLGA4, RREB1, CAMK1D, RET, F2RL1, LIMK1, PRKD1, VIM, HSP90AA1, STYXL1, FZD4, TWF2, RAB11FIP3, SERPINF1, GDI1, OCLN, ENC1, FMR1, TENM2,
RGMA, FSCN1, CEP120, WRAP73, DVL2, PLPPR5, FUZ, ZFYVE27, CNTF, KATNB1, TMEM216, ATF1, NCKIPSD, ROBO2, BMP7, TBC1D24, ATOH7, CCR7, MIR221, MAGI2, RUFY3, LTK, FBXO38, DEF8, CBFA2T2,
RIT2, DSCAM, ANKRD27, SNX3, PLXNC1, P2RX7, AMIGO1, MEGF8, RABL3, SKIL, SRC, EPHB2, EPHA3, DMD, CCP110, CDKL5, SMAD1, DHX36, LRRC7, MIR133B, WASL, EZH2, DAB2IP, SMURF1, KIDINS220,
FUT9, INS, BCL11A, APOE, SLC30A1, MAP3K13, RAC2, MSTN, RAP2A, TSLIG3A, KCTD17, TUBB2B, PIK3CA, SLIT2, CAMK2B, ACTR3, BBS4, DLG4, DBN1, APC, IL1RAPL1, HRAS, CFLAR, SEMA5A, NTRK2,
FZD1, ARSB, CUL7, METRN, BMPR1A, TOX, CCL21, MNS1, MYO3A, AVIL, EPHA4, SHOX2, CUX2, CDC42, MAPT, CORO1C, PFN1, RETREG3, CSF2, CAMK1, WNT5A, ARHGEF7, LYN, RAB21, WASF2,
ABL2, NPTN, CX3CL1, PTN, ANLN, NRP1, CYFIP1, SAXO1, TGFB3, RAPGEF1, TRPC5, RAP1A, ARHGAP35, PLXNB1, TRPV2, FES, PLXNB2, NRDC, MAP6, VEGFA, DVL3, KAT2B, MIR222, PTK7, MARK4,
TNF, MIR21, VIL1, NDRG4, LCN2, CHODL, GPRASP3, PLEKHM1, EP300, MAP1B, WNT1, STK26, CFL1, PRKCI, CEP135, PLXNB3, ARMCX5-GPRASP2, L1CAM, RAB8B, PLEK2, IFT20, ANAPC2, APBB1, CXCL12, AUTS2,
ZMYND10, CAPRIN1, NLGN1, CDC42EP1, PAK1, SETX, WASHC5, VLDLR, PLK5, ENTR1, ROBO3, LRP8, PIK3R1, RHOQ, CDC42EP3, BDNF, KAT2A, SCN1B, RALA, BAIAP2, NDEL1, ANKRD1, ITGA6, ZMYND8, EHD1,
SEPTIN9, CDH2, STAU2, NEDD9, C15orf62, BMPR2, FBXW8, KCTD10, NTN1, SEPTIN7, ARF6, TENM3, NEURL1, RBX1, S100A9, SF3A2, NUMBL, ZDHHC15, SS18L1, MYO3B, PALM, DDX56, CARMIL1, NCKAP1, ALKAL1,
RAPGEF6, MAPRE3

Gene list: GOBP_POSITIVE_REGULATION_OF_CELL_PROJECTION_ORGANIZATION
positive regulation of cell projection organization
Exact source: GO:0031346
